microRNA set: GO0030331 estrogen receptor binding
Species: Rattus norvegicus
Database: miEAA, miRWalk GO mature

microRNAs (1):
- rno-miR-31a-5p
